# habenula development

Organism: Danio rerio
Source: Gene Ontology annotations
Aspect: biological process
Evidence codes: IGI genetic interaction; IMP mutant phenotype

The progression of the habenula over time from its initial formation until its mature state. The habenula is the group of nuclei that makes up the stalk of the pineal gland.

Genes annotated directly (13):
- daam1a (dishevelled associated activator of morphogenesis 1a): acts upstream of or within, IGI with ZFIN:ZDB-MRPHLNO-070712-4, ZFIN:ZDB-MRPHLNO-110825-3 PMID:24046318; IMP PMID:24046318
- med12 (mediator complex subunit 12): acts upstream of or within, IMP PMID:24184636
- mib1 (MIB E3 ubiquitin protein ligase 1): acts upstream of or within, IMP PMID:17199043
- neurod4 (neuronal differentiation 4): acts upstream of or within, IGI with ZFIN:ZDB-GENO-090302-1, ZFIN:ZDB-MRPHLNO-070612-3 PMID:27387288
- neurog1 (neurogenin 1): acts upstream of or within, IGI with ZFIN:ZDB-GENO-090302-1, ZFIN:ZDB-MRPHLNO-070612-3 PMID:27387288
- notch1a (notch receptor 1a): acts upstream of or within, IMP PMID:17199043
- pitx2 (paired-like homeodomain 2): acts upstream of or within, IMP PMID:24598158
- shha (sonic hedgehog signaling molecule a): acts upstream of or within, IMP PMID:27387288
- smo (smoothened, frizzled class receptor): acts upstream of or within, IMP PMID:27387288
- ulk2 (unc-51 like autophagy activating kinase 2): acts upstream of or within, IGI with ZFIN:ZDB-GENO-110826-4, ZFIN:ZDB-MRPHLNO-110825-3 PMID:21734278; IMP PMID:21734278; IGI with ZFIN:ZDB-MRPHLNO-070712-4, ZFIN:ZDB-MRPHLNO-110825-3 PMID:24046318; IMP PMID:24046318
- wif1 (wnt inhibitory factor 1): acts upstream of or within, IMP PMID:32179574
- wls (Wnt ligand secretion mediator): acts upstream of or within, IMP PMID:26116173; IMP PMID:28619821
- wnt4 (wingless-type MMTV integration site family, member 4): acts upstream of or within, IMP PMID:18060805

Identifier: GO:0021986
Parent terms: is a animal gross anatomical part developmental process; part of epithalamus development
